microRNA set: dTTP biosynthetic process
Species: Homo sapiens
Database: miEAA, miRPathDB GO Biological process mature

microRNAs (1):
hsa-miR-34a-5p
